Gene list: PMC3653682-1471-2350-14-51-S1.xls-Uppdaterad 20101210-Table E1 Complete Association Results For The AR Phenotype And Allergen Sensitization In The Swedish Population AR
Species: Homo sapiens
Database: Enrichr library Rummagene transcription factors
Study: PMC3653682
Set type: gene sets mined from supplementary tables of open-access papers
Resource: https://rummagene.com/

Genes (22):
- ADAM33 (ADAM metallopeptidase domain 33)
- ADRB2 (adrenoceptor beta 2)
- CCL5 (C-C motif chemokine ligand 5)
- CD14 (CD14 molecule)
- CTLA4 (cytotoxic T-lymphocyte associated protein 4)
- GSTM1 (glutathione S-transferase mu 1)
- GSTM5 (glutathione S-transferase mu 5)
- GSTP1 (glutathione S-transferase pi 1)
- IL10 (interleukin 10)
- IL13 (interleukin 13)
- IL4 (interleukin 4)
- IL4R (interleukin 4 receptor)
- LTC4S (leukotriene C4 synthase)
- MS4A2 (membrane spanning 4-domains A2)
- NOD1 (nucleotide binding oligomerization domain containing 1)
- NOS1 (nitric oxide synthase 1)
- NPSR1 (neuropeptide S receptor 1)
- SCGB1A1 (secretoglobin family 1A member 1)
- SPINK5 (serine peptidase inhibitor Kazal type 5)
- STAT6 (signal transducer and activator of transcription 6)
- TBXA2R (thromboxane A2 receptor)
- TGFB1 (transforming growth factor beta 1)
